GO term: response to methanol
Species: Dictyostelium discoideum
Database: Gene Ontology annotations
Description: Any process that results in a change in state or activity of a cell or an organism (in terms of movement, secretion, enzyme production, gene expression, etc.) as a result of a methanol stimulus.
Identifier: GO:0033986
Parent terms: is a response to alcohol
Aspect: biological process
Evidence codes: IMP mutant phenotype

Genes annotated directly (1):
- catA (hypothetical protein): acts upstream of or within, IMP PMID:11782526
